# long chain acyl-CoA dehydrogenase deficiency

Organism: Homo sapiens
Source: GenCC gene-disease validity submissions

Shown not to apply (1):
- ACADL (acyl-CoA dehydrogenase long chain): disputed evidence (autosomal recessive, ClinGen) PMID:6401712 PMID:8356011

Identifier: MONDO:0020531
